Disease: progeroid syndrome
Species: Saccharomyces cerevisiae S288C
Database: Alliance of Genome Resources disease annotations
Description: A syndrome that is characterized by the premature onset of age-related pathologies.
Identifier: DOID:0081332
Synonyms: progeroid disease; progeroid syndromes
Parent terms: is a syndrome
Child terms with annotated genes: XFE progeroid syndrome (2); Wiedemann-Rautenstrauch syndrome (1); progeria (6); Werner syndrome (2)
Evidence codes: IEA electronic annotation

Associated genes (2):
- HEH2 (Heh2p): implicated via orthology, IEA based on LEMD2 (Hsa)
- SRC1 (Src1p): implicated via orthology, IEA based on LEMD2 (Hsa)

Further genes annotated to more specific terms (10):
- MIP1 (DNA-directed DNA polymerase gamma MIP1)
- DNA2 (bifunctional ATP-dependent DNA helicase/ssDNA endodeoxyribonuclease DNA2)
- RAD1 (ssDNA endodeoxyribonuclease RAD1)
- SGS1 (ATP-dependent DNA helicase SGS1)
- SAL1 (Ca(2+)-binding ATP:ADP antiporter SAL1)
- RPO31 (DNA-directed RNA polymerase III core subunit RPO31)
- PIF1 (DNA helicase PIF1)
- STE24 (zinc metalloprotease)
- RAD10 (DNA repair protein RAD10)
- POL3 (DNA-directed DNA polymerase delta POL3)
